Organism: Homo sapiens
Source: PathWhiz, Enrichment Map gene sets

Genes (8):
- GNB1 (G protein subunit beta 1)
- HTR4 (5-hydroxytryptamine receptor 4)
- GNGT1 (G protein subunit gamma transducin 1)
- PRKACB (protein kinase cAMP-activated catalytic subunit beta)
- PPP1CA (protein phosphatase 1 catalytic subunit alpha)
- CREB1 (cAMP responsive element binding protein 1)
- GNAS (GNAS complex locus)
- ESR1 (estrogen receptor 1)

Pathway: Excitatory Neural Signalling Through 5-HTR 4 and Serotonin
Identifier: PW000441
